Organism: Homo sapiens
Source: Harmonizome dataset GO Biological Process Annotations
Set type: biological process
Association: gene-biological process associations from curated gene annotations
Measurement: association by literature curation

Genes (21):
AANAT AGMAT AMD1 ASMT AZIN1 AZIN2 DDC HDC OAZ1 OAZ2 OAZ3 ODC1 PAOX PRG3 SAT1 SMOX SMS SRM SULT1A2 TPH1 TPH2

Set: amine biosynthetic process
The chemical reactions and pathways resulting in the formation of any organic compound that is weakly basic in character and contains an amino or a substituted amino group. Amines are called primary, secondary, or tertiary according to whether one, two, or three carbon atoms are attached to the nitrogen atom. (Gene Ontology, GO_0009309)
Link: http://amigo.geneontology.org/amigo/term/GO:0009309
